# DDX6 HepG2

Organism: Homo sapiens
Source: ENCODE eCLIP, as collected in the RBP Gene Set Collection v1.0
Content: genes whose RNA carries reproducible eCLIP peaks of the protein in the named cell line

Bound RNAs (224):
AAMP, ACSL4, ADGRD1, AFP, AGRN, AHSG, ALB, ALDH18A1, APH1A, APLP2, APP, ARF1, ARFGAP1, ARHGAP5, ARL6IP1, ASPSCR1, ATP11A, ATP1A1, ATP1B1, ATP6AP1, ATP6V0C, ATP9B, AXIN2, B4GALT1, B4GAT1,
BCL2L1, BHLHE40, BRD2, CABLES1, CALR, CALU, CARS2, CCDC47, CHLSN, CHPF, CHSY1, CKAP4, COQ8A, CPE, CRIM1, CRLF1, CST3, DDIT4, DDOST, DHCR24, DHRS2, DHX15, DIP2C, DLK1, DSP,
DYNLL2, EFNA1, EIF1, EIF4G1, EIPR1, ENC1, EPB41L2, EPHA2, ERF, ERG28, ERLIN1, ERP29, F7, FAM120B, FBRSL1, FGA, FGFR3, FKBP10, FLNB, FN1, FOXK1, FST, GANAB, GDF15, GMEB2,
GPC3, GPI, GRAMD4, GRB7, GRN, GSE1, H1-0, HDAC4, HIPK2, HMGA2, HMGCR, HMGCS1, HNRNPA0, HPCAL1, HSPA5, ID1, IER3, IGF2, IGF2R, IGFBP1, INS-IGF2, IRF2BP2, ISCU, ITIH2, ITM2B,
KLHDC4, KMT2D, LAMP1, LAPTM4A, LRCH4, LRP8, LSM14B, MAEA, MAGED1, MAN1A1, MANF, MAP4K4, MATN3, MBNL3, MGAT5, MIDN, MLLT6, MMD, MMP25-AS1, MT2A, MYADM, MYC, MYRF, NAP1L4, NDEL1,
NEDD4L, NFKBIA, NIPA1, NKD1, NKTR, NORAD, ORMDL3, PACS2, PCGF3, PCSK9, PDIA4, PDIA6, PEG10, PFDN1, PFN1, PIM1, PNRC1, POR, POTEF, PRDX3, PRNP, PROX1, PSAP, PTP4A1, PTPRF,
PTPRN2, PTTG1IP, PUM1, RAP1GAP, RBP4, RCN2, RELN, RETREG2, RHOB, RPN2, RRBP1, RREB1, SCARB1, SCD, SDC4, SEC14L1, SELENOP, SEMA4C, SERPINF2, SERPINH1, SLC12A7, SLC26A6, SLC2A1, SLC38A2, SLC39A7,
SLC7A5, SMARCD2, SMPD4, SMPD4BP, SOCS7, SON, SOWAHC, SOX9, SP5, SPP1, SQLE, SRC, SRRM2, SRSF5, ST6GAL1, STARD7, SYN3, SYNCRIP, SYNGR2, SYVN1, TBCD, TBX3, TFPI, TGFBR3, TMED9,
TNKS, TNRC18, TOB1, TOP2A, TP73, TRIM71, TRIM74, TTC7A, TUBB, TXNIP, U2AF2, UNKL, UXS1, VKORC1, WDR82, XBP1, XPO1, YWHAG, ZCCHC3, ZFAND2A, ZFP36L2, ZNF217, ZNF516, ZNF768
